Organism: Gallus gallus
Source: Gene Ontology annotations
Aspect: biological process
Evidence codes: IEA electronic annotation

Genes annotated directly (1):
- LHX1 (LIM homeobox 1): involved in, IEA

GO term: nephric duct elongation
The process in which the nephric duct grows along its axis. A nephric duct is a tube that drains a primitive kidney.
Identifier: GO:0035849
Parent terms: is a developmental growth involved in morphogenesis; part of nephric duct morphogenesis
